Disease: Saldino-Noonan Syndrome
Species: Homo sapiens
Database: DisGeNET, curated associations
UMLS: C0036069
Class: Disease or Syndrome

Associated genes (14):
- DYNC2H1 (dynein cytoplasmic 2 heavy chain 1): score 0.91; CTD, GENOMICS_ENGLAND, ORPHANET, UNIPROT; 7 papers
- NEK1 (NIMA related kinase 1): score 0.40; CTD; 2 papers
- DYNC2I1 (dynein 2 intermediate chain 1): score 0.40; CTD; 0 papers
- DYNC2I2 (dynein 2 intermediate chain 2): score 0.40; CTD; 0 papers
- IFT140 (intraflagellar transport 140): score 0.30; CTD; 0 papers
- KIAA0586 (KIAA0586): score 0.30; CTD; 0 papers
- C2CD3 (C2 domain containing 3 centriole elongation regulator): score 0.30; GENOMICS_ENGLAND; 3 papers
- IFT172 (intraflagellar transport 172): score 0.30; CTD; 0 papers
- IFT52 (intraflagellar transport 52): score 0.30; CTD; 0 papers
- DYNC2LI1 (dynein cytoplasmic 2 light intermediate chain 1): score 0.30; CTD; 0 papers
- WDR35 (WD repeat domain 35): score 0.30; CTD; 0 papers
- TTC21B (tetratricopeptide repeat domain 21B): score 0.30; CTD; 0 papers
- CEP120 (centrosomal protein 120): score 0.30; CTD; 0 papers
- DYNLT2B (dynein light chain Tctex-type 2B): score 0.30; CTD; 0 papers
